# Stabilization of p53

Organism: Homo sapiens
Source: miEAA, miRPathDB Reactome mature

microRNAs (26):
- hsa-miR-100-5p
- hsa-miR-1180-3p
- hsa-miR-130a-3p
- hsa-miR-186-5p
- hsa-miR-200a-3p
- hsa-miR-200c-5p
- hsa-miR-208a-3p
- hsa-miR-208b-3p
- hsa-miR-223-3p
- hsa-miR-301a-3p
- hsa-miR-301b-3p
- hsa-miR-3117-5p
- hsa-miR-324-5p
- hsa-miR-331-3p
- hsa-miR-3666
- hsa-miR-376c-3p
- hsa-miR-4295
- hsa-miR-454-3p
- hsa-miR-488-3p
- hsa-miR-5003-5p
- hsa-miR-550a-3p
- hsa-miR-6078
- hsa-miR-615-3p
- hsa-miR-651-3p
- hsa-miR-653-5p
- hsa-miR-92a-3p
